CYP27A1 (Homo sapiens): relations recorded in curated interaction databases

CYP27A1 interacts with CCT3 (BioGRID) [PMID 26344197]; CCT6B (BioGRID) [PMID 26344197]; FASN (BioGRID) [PMID 26344197]; INS (BioGRID) [PMID 32457219]; MTDH (BioGRID) [PMID 22199357]; PC (BioGRID) [PMID 26344197]; PRDX4 (BioGRID) [PMID 21988832]; TRIM67 (BioGRID) [PMID 36215168]; UQCRC2 (BioGRID) [PMID 26344197]; ZRANB1 (BioGRID) [PMID 35944360].